Gene set: hsa-miR-3680
Species: Homo sapiens
Database: Enrichr library TargetScan microRNA 2017
Set type: predicted targets of a microRNA
Resource: http://www.targetscan.org/

Genes (1957):
A4GALT, AADACL4, AAK1, ABCA12, ABCA5, ABCB11, ABCB5, ABCD1, ABHD2, ABI1, ABL1, ABO, ABR, ACSL4, ACTMAP, ACVR1C, ACVR2A, ADAM19, ADAM22, ADAM30, ADAMTS16, ADAMTS19, ADAMTS5, ADAMTSL3, ADARB1,
ADAT1, ADCY1, ADCY2, ADCYAP1, ADGRD1, ADGRF1, ADGRG5, ADNP, ADNP2, ADRB3, AFAP1L1, AFF2, AFF4, AGAP2, AGMO, AGPS, AHCTF1, AIFM2, AJUBA, AK2, AK3, AK4, AKAIN1, AKAP13, AKAP19,
AKT3, ALDH1L2, ALG10B, ALG13, ALKBH1, ALOXE3, ALPK3, ALS2CL, AMDHD2, AMOT, AMOTL1, AMPD3, ANAPC16, ANGEL2, ANK3, ANKIB1, ANKRD13C, ANKRD20A1, ANKRD20A2P, ANKRD20A3P, ANKRD20A4P, ANKRD26, ANKRD33B, ANKRD34C, ANKRD44,
ANKRD54, ANKRD6, ANO6, ANP32E, ANTXR2, AP1G1, AP3M1, AP3M2, AP5M1, APAF1, APBA1, APOBEC4, APOL6, APOLD1, APPBP2, ARFGAP3, ARFGEF2, ARFIP2, ARGFX, ARHGAP11A, ARHGAP27, ARHGAP5, ARHGAP9, ARHGEF26, ARHGEF39,
ARHGEF9, ARID1A, ARID3B, ARID4A, ARIH2OS, ARL16, ARL17A, ARL3, ARMC2, ARMC7, ARMC8, ARNT, ARPC4-TTLL3, ARRB1, ARSD, AS3MT, ASAH1, ASB1, ASB5, ASH1L, ASPH, ASRGL1, ASTN2, ASXL2, ATAD1,
ATAD2B, ATCAY, ATF1, ATF7, ATG10, ATG12, ATG7, ATM, ATOH8, ATP11B, ATP2A2, ATP2B4, ATP8B4, ATP9A, ATPSCKMT, ATRN, ATXN7, ATXN7L1, AUNIP, AURKA, AZI2, B3GALNT2, B3GNT5, B3GNT6, BAALC,
BAAT, BACH2, BAG4, BAG5, BAIAP3, BARHL1, BAZ1B, BBS1, BBS10, BBX, BCL10, BCL2L11, BCL2L15, BCL2L2, BCL7B, BCLAF3, BDH1, BDKRB2, BEND4, BEND7, BEX4, BICRA, BICRAL, BIVM, BKGD,
BLCAP, BLID, BLOC1S6, BMP3, BMP6, BMP8A, BMPR2, BNC2, BOD1, BPNT2, BPY2, BPY2B, BPY2C, BRF1, BRIP1, BTBD10, BTBD6, BTBD9, BTF3L4, BTN2A2, BYSL, C10orf105, C11orf21, C14orf119, C16orf82,
C17orf75, C1orf115, C1orf21, C1orf216, C1orf226, C1orf52, C20orf203, C2CD2, C2CD5, C2orf68, C3orf62, C5AR1, C8orf33, C9orf40, CA5B, CABP4, CACNA1E, CACNA1I, CACNB2, CACNB4, CACNG4, CACNG8, CACUL1, CADM1, CADM2,
CADM3, CALML4, CAMK2A, CAMKK1, CAMSAP1, CASK, CASP10, CAV2, CBL, CBR4, CBX7, CC2D2B, CCBE1, CCDC149, CCDC15, CCDC170, CCDC174, CCDC175, CCDC198, CCDC80, CCDC9B, CCER1, CCN4, CCN6, CCNG2,
CCNT2, CCT4, CCT5, CCT6A, CD109, CD163, CD164, CD2, CD2AP, CD47, CD59, CD96, CDC14B, CDC42BPA, CDC42EP3, CDC50A, CDC5L, CDCP1, CDHR3, CDK12, CDK14, CDK19, CDK5R1, CDK6, CDK7,
CDPF1, CDS1, CDS2, CDV3, CELF1, CELF2, CELF3, CEMIP, CENPK, CEP126, CEP70, CES3, CFAP418, CFAP44, CFAP91, CFAP97, CFD, CFLAR, CHAC2, CHAF1B, CHD6, CHIC1, CHID1, CHKA, CHORDC1,
CHRNB1, CHRNB2, CHST2, CHST6, CIAO1, CLDN1, CLDN11, CLDN12, CLEC12B, CLEC18A, CLEC18B, CLEC18C, CLEC2D, CLGN, CLIC5, CLINT1, CLIP4, CLMN, CLNS1A, CLOCK, CLUH, CLXN, CMBL, CMKLR1, CMTM4,
CMYA5, CNGB1, CNOT8, CNPY1, CNTN3, CNTN4, CNTNAP3B, CNTNAP5, COCH, COG5, COL19A1, COL23A1, COL4A4, COMMD10, COMMD5, COMTD1, COPS7B, COPS8, COQ5, COQ7, COX11, COX15, COX18, COX19, CPD,
CPEB3, CPLX1, CPM, CPPED1, CPSF6, CR1, CRACD, CRACR2A, CRAMP1, CREB1, CREB3L2, CRHBP, CRIM1, CRLS1, CRNKL1, CROT, CRPPA, CRTAM, CRTAP, CRTC1, CRTC3, CSDC2, CSGALNACT1, CSNK1G1, CSNK1G2,
CSPP1, CTBS, CTCFL, CTDSP2, CTDSPL, CTNND1, CTSC, CTXN2, CUX1, CX3CL1, CXADR, CYB5R1, CYB5R5, CYP1B1, CYP20A1, CYP26B1, CYP2B6, CYP4F3, CYP4V2, CYTH2, DACT1, DARS2, DAZ1, DAZ2, DAZ3,
DAZ4, DBX2, DCAF10, DCAF12, DCAF12L1, DCAF17, DCAF5, DCANP1, DCC, DCLK1, DCLRE1B, DCP1A, DCPH1, DCTN5, DCUN1D1, DCUN1D2, DCUN1D4, DCUN1D5, DDRGK1, DDX52, DEDD, DELE1, DENND4A, DENND4C, DENND5B,
DENR, DEPDC5, DERL1, DES, DESI2, DFFB, DGKB, DGKG, DHFR, DHRS13, DHX33, DICER1, DIDO1, DIP2A, DIPK1A, DIPK2B, DIRC1, DMD, DMP1, DMRTC2, DNAAF10, DNAAF9, DNAH12, DNAJB1, DNAJB8,
DNAJC25, DNAJC25-GNG10, DNAJC3, DNER, DNHD1, DOCK1, DPCD, DPH3, DPH5, DPH7, DPPA4, DPY19L4, DPYSL3, DRAM1, DRC4, DROSHA, DSCC1, DSEL, DSG3, DSN1, DSTYK, DTL, DTNA, DTX3L, DTX4,
DUSP13B, DUSP18, DUSP4, DUSP5, DUXA, DVL3, DYRK2, DZIP1, E2F6, EDAR, EDEM1, EDEM3, EDNRA, EEIG2, EFCAB14, EFHD2, EFNA5, EFNB2, EFR3B, EGLN1, EGR2, EIF2B1, EIF2S3, EIF3A, EIF5,
ELAPOR1, ELAPOR2, ELAVL2, ELF3, ELK1, ELK4, ELOF1, ELOVL5, ELOVL6, ELOVL7, EML6, ENAH, ENGASE, ENOSF1, ENSA, ENTPD7, EPB41L4B, EPB41L5, EPHA10, EPHA5, EPHA7, ERAP1, ERBIN, ERC2, ERCC1,
ERCC6, ERLIN2, ERO1A, ESM1, ESYT2, ETS1, ETV1, ETV6, EXOC5, EXPH5, EYA3, EZH1, F2RL1, FAABTP, FADS6, FAM110C, FAM117B, FAM131A, FAM131B, FAM135B, FAM13B, FAM168B, FAM216B, FAM217B, FAM219B,
FAM221B, FAM50B, FAM53C, FAM76B, FANCA, FANCC, FAT1, FAXC, FAXDC2, FBXL20, FBXO11, FBXO16, FBXO25, FBXO28, FBXO31, FBXO32, FBXO38, FBXO40, FBXO44, FBXO45, FBXW4, FCGR2B, FCGR3A, FCGR3B, FCHO2,
FECH, FFAR3, FFAR4, FGD5, FGD6, FGF9, FGFBP1, FGL1, FGL2, FHIP2A, FKBP4, FKBP5, FLVCR2, FMNL3, FNDC3B, FNDC5, FOSB, FOSL2, FOXE1, FOXE3, FOXI1, FOXJ1, FOXK1, FOXL2NB, FOXN3,
FOXO3, FREM2, FSHB, FSTL3, FUCA2, FUT8, FXN, FXR1, FYRD1, FZD3, G6PC2, GAB2, GAB3, GABRA4, GABRB2, GABRB3, GAD1, GADD45A, GAGE1, GALC, GALE, GALNT10, GALNT11, GALNT2, GAN,
GARIN1A, GATA2, GATA6, GATC, GBP4, GCA, GCC1, GCFC2, GCNA, GDAP2, GDPD2, GFI1, GFOD2, GFPT1, GFRA1, GGCT, GGPS1, GHR, GID4, GIMAP1-GIMAP5, GIMAP5, GIPC2, GIT2, GK5, GLB1L,
GLDN, GLG1, GLIS2, GLIS3, GLO1, GLRA2, GLUD1, GLUD2, GLYATL1, GLYCTK, GMFB, GNAI3, GNAO1, GNAZ, GNG10, GNL3L, GNPNAT1, GNRHR, GOLGA3, GOLGA6A, GOLGA6B, GOLGA6C, GOLGA6D, GOLGA6L10, GOLGA7B,
GOLGA8A, GOSR2, GP2, GPA33, GPAT3, GPAT4, GPCPD1, GPD1L, GPR107, GPR153, GPR162, GPR180, GPR52, GPR85, GPRASP1, GPSM1, GREM2, GRHL2, GRIA2, GRID1, GRIP2, GRM5, GRPEL1, GSR, GSTM2,
GTF3C5, GXYLT1, GYG1, GYG2, GYPE, H1-0, H2AJ, H2BC11, HACD3, HAPLN1, HBS1L, HCAR1, HDHD3, HECTD4, HECW2, HELZ, HEPHL1, HERC4, HEY1, HEYL, HGSNAT, HHIPL1, HIF1AN, HIP1, HIP1R,
HIPK2, HM13, HMG20A, HMGA2, HNF4A, HNF4G, HNRNPA2B1, HNRNPK, HOATZ, HOMER1, HOOK1, HOOK3, HOXB4, HOXD8, HS6ST1, HS6ST3, HSF5, HSPA12A, HSPA5, HTR2C, IAPP, IBA57, ICA1L, ICE2, ICMT,
ICOSLG, IDE, IFI44L, IFIT5, IFT46, IFT70A, IGF1R, IGF2BP1, IGFBP5, IGLON5, IGSF1, IGSF3, IL13RA1, IL1RAP, IL20RA, IL4R, IL6ST, ILF3, IMPA2, IMPG1, IMPG2, INA, INCENP, ING5, INIP,
INO80D, INPP4B, INSIG2, INSL6, IP6K3, IPO9, IPPK, IQCE, IRAK1, IRAK3, IRAK4, IRF2BP2, IRF5, IRS1, ISOC1, ITGA2, ITGA6, ITGB1BP1, ITGB8, ITIH6, ITK, ITPK1, ITPKB, ITPKC, ITPR1,
ITPR2, ITPRIPL2, IVD, IVL, IYD, JAZF1, JMJD6, JMY, JRK, JUP, KATNAL1, KBTBD2, KBTBD3, KBTBD8, KCNC1, KCNE2, KCNH1, KCNJ12, KCNJ13, KCNJ16, KCNJ2, KCNJ5-AS1, KCNK6, KCNMA1, KCNN3,
KCNQ3, KCTD10, KCTD15, KCTD16, KCTD21, KCTD3, KCTD7, KDM2B, KDM4B, KDM4C, KDM5A, KDSR, KIAA0319, KIAA0513, KIAA1210, KIAA2013, KICS2, KIDINS220, KIF15, KIF18A, KIF1A, KIF1B, KIF3B, KLF12, KLF9,
KLHDC10, KLHL12, KLHL2, KLHL30, KLHL31, KLHL42, KLHL7, KLRD1, KMT2A, KMT5A, KNOP1, KPNA1, KPNA3, KPNA6, KPNB1, KRABD3, KRABD5, KRT23, KRT74, KRT75, KRT80, KSR2, KY, L1TD1, L2HGDH,
L3MBTL1, L3MBTL2, LAMP2, LAMP3, LAMTOR3, LANCL1, LAPTM4A, LARP4, LARP4B, LCNL1, LDAF1, LDHA, LDLRAD3, LDLRAD4, LEFTY2, LEP, LEPROT, LEPROTL1, LGALSL, LHCGR, LHFPL2, LHX6, LIFR, LIMCH1, LIMD1,
LIN54, LINC02693, LINC02872, LINC03040, LIPG, LMLN, LMNTD1, LNPK, LONRF2, LOX, LPL, LPP, LRAT, LRATD2, LRCH1, LRRC18, LRRC20, LRRC27, LRRC47, LRRC8A, LRRC8B, LRRN3, LRRTM2, LRRTM4, LSM6,
LUZP1, LUZP2, LYNX1, LYPD1, LYPD5, LYRM2, LYRM7, MAB21L1, MAB21L4, MACC1, MADD, MAGEA12, MAGEA2, MAGEA2B, MAGI2, MAK16, MAML3, MAN1A2, MAP1B, MAP3K2, MAP3K7CL, MAP3K8, MAP4K3, MAP7D3, MAPK14,
MAPK9, MAPKAPK2, MARK1, MASP1, MAT1A, MAVS, MBD4, MBTPS2, MCAT, MCC, MCTP2, MCTS1, MDC1, MDFIC, MDH1B, MDM4, MECR, MED12L, MED19, MED26, MED31, MEF2C, MEGF10, MEIS1, METTL4,
MFAP4, MFHAS1, MFN2, MFSD8, MGA, MGAT4A, MGME1, MGMT, MGST3, MIA3, MIB1, MICB, MICOS10, MICU3, MIER3, MIGA1, MIP, MKS1, MLC1, MLF1, MLLT10, MMD2, MMGT1, MMP15, MMRN2,
MMS22L, MOB3B, MOB4, MORC4, MPEG1, MPP7, MPRIP, MR1, MRO, MRPL19, MRPL22, MRPL4, MRPS18B, MRPS25, MS4A2, MSANTD3-TMEFF1, MSL2, MSL3, MSMO1, MSN, MTA2, MTCH2, MTF1, MTHFS, MTHFSD,
MTRNR2L3, MTRNR2L7, MTURN, MTX3, MYH9, MYLK4, MYNN, MYO1D, MYO1H, MYO5A, MYO5B, MYO6, MYORG, MYSM1, N4BP2L1, NAA38, NAALADL1, NABP1, NAF1, NALF2, NAMPT, NANOS1, NAT14, NAT16, NAT9,
NAV1, NAV2, NCAM1, NCBP1, NCF2, NCKIPSD, NCLN, NCOA1, NCOA4, NDFIP1, NDOR1, NDUFA10, NDUFAF4, NDUFB4, NDUFV3, NEBL, NEK9, NET1, NETO1, NFAT5, NFATC2IP, NFATC3, NFYB, NGB, NGEF,
NGFR, NHLH1, NHS, NIBAN2, NIPA1, NIT1, NKAIN1, NKPD1, NKX2-2, NMNAT2, NMRK1, NOAZFP, NOL11, NOM1, NOTCH2NLA, NPAS4, NPNT, NPR3, NPSR1, NR1I2, NR2F2, NR3C1, NR4A3, NRIP1, NRXN3,
NSD2, NSFL1C, NSUN4, NT5E, NUBPL, NUDCD1, NUDT21, NUMA1, NUP153, NUS1, NWD1, NXF1, NXPE3, NXPH3, NYNRIN, OAS3, OGFOD1, OGFOD3, OGN, OGT, OLA1, OLFML1, OLFML2A, OLR1, OMD,
ONECUT2, OOEP, OPA3, OPHN1, OPN5, OR7D2, ORAI2, ORAI3, ORC2, ORC3, ORMDL3, OSBPL3, OSBPL5, OSBPL7, OSR1, OTUB2, OTUD3, OTULIN, OTX1, OXSR1, OXTR, P2RY1, PACSIN2, PAFAH1B2, PAFAH2,
PAGR1, PAIP2B, PALM2AKAP2, PALS1, PAMR1, PAPOLB, PAPPA, PAQR5, PAQR9, PARD3B, PARP8, PARP9, PATZ1, PAX7, PBRM1, PCBD2, PCDH11X, PCDH11Y, PCDHB6, PCMTD1, PCP4, PCYOX1, PCYT1B, PCYT2, PDCD2,
PDCD4, PDCD7, PDE11A, PDE12, PDE1B, PDE3B, PDE7A, PDIK1L, PDK2, PDK4, PDPK1, PDS5B, PDX1, PDXK, PDZD11, PDZD2, PEA15, PEAK1, PEDS1, PEG3, PELI1, PELI3, PER3, PFKFB2, PGAP1,
PGAP6, PGBD5, PGM1, PGM2L1, PHACTR2, PHAX, PHC3, PHF13, PHF8, PHIP, PHKG2, PHLDA1, PHLPP2, PI4K2A, PIK3CG, PIK3R3, PIKFYVE, PIP4K2A, PJA2, PKHD1, PLA2G12B, PLAGL2, PLAU, PLCL1, PLEKHA6,
PLEKHA8, PLEKHG4B, PLSCR4, PLXNA1, PLXNA4, PLXNC1, PM20D2, PMFBP1, PML, PNMA8A, PNPLA1, PNPLA3, PNPT1, POF1B, POFUT1, POFUT3, POLH, POLR1B, POLR1F, POLR3A, POLR3H, POM121, POM121C, POR, POU2F1,
POU3F2, POU4F1, POU6F1, PPARA, PPARGC1B, PPIA, PPM1D, PPM1K, PPP1R17, PPP1R9A, PPP3CB, PPTC7, PRDM10, PREPL, PRH2, PRICKLE2, PRKAR1A, PRKCB, PRKCI, PRLR, PRNP, PROSER1, PROSER2, PRPF38A, PRPF40A,
PRR14L, PRRC2C, PRRG4, PRRX1, PRTG, PSD3, PSMA8, PTAR1, PTCD2, PTDSS1, PTER, PTGDR2, PTGER2, PTGR3, PTGS1, PTK7, PTP4A2, PTPN18, PTPRO, PTPRT, PURA, PURB, PWWP3B, PXMP4, QDPR,
RAB11FIP2, RAB22A, RAB27B, RAB28, RAB2A, RAB5C, RAB6B, RAB9B, RABL3, RAC1, RAD51, RAG1, RALA, RANBP6, RAP1GDS1, RAP2B, RASAL2, RASEF, RASL12, RASSF3, RBBP4, RBBP5, RBBP9, RBFA, RBFOX1,
RBFOX2, RBM12B, RBM15B, RBM19, RBM20, RBM27, RBM33, RBM38, RBMS3, RBMXL1, RBPMS, RC3H1, RCBTB1, RCC2, RCHY1, RCSD1, RECQL5, RELT, REPS2, RERE, REXO1L1P, RFT1, RFWD3, RFX7, RFXAP,
RGMB, RGS12, RHAG, RHOH, RIC1, RIC8B, RIGI, RIMKLA, RIMKLB, RIMOC1, RIPK2, RIT1, RLIM, RMND5A, RMP64, RNASE4, RNASEH2C, RND3, RNF141, RNF169, RNF170, RNF182, RNF216, RNF26, RNLS,
RNMT, RNPS1, ROCK1, ROGDI, RPA4, RPE, RPL27A, RPL36A, RPP30, RPP38-DT, RRN3, RRP7A, RSBN1, RSPH1, RTEL1, RTKN2, RUBCNL, RUFY1, RUFY3, RUNDC1, RUNX1, S100PBP, S1PR1, S1PR3, SAMD12,
SAMD4A, SAMD5, SAMD8, SANBR, SAPCD1, SAPCD2, SASS6, SATB2, SAV1, SCAF8, SCAI, SCAMP1, SCARA5, SCD, SCN7A, SCRN1, SCUBE1, SDC4, SDK2, SEC14L3, SEC14L5, SEC16A, SEC23IP, SEC63, SECISBP2,
SEMA3C, SEMA5B, SENP5, SENP7, SEPTIN3, SEPTIN9, SERAC1, SERF2, SERP1, SERPINA4, SERTAD2, SERTM1, SESTD1, SETBP1, SF3A1, SF3B3, SFMBT2, SFRP4, SFXN2, SGCD, SGSM1, SH2D1B, SH2D5, SH3BGRL2, SH3BP2,
SH3PXD2B, SH3TC2, SHB, SHC3, SHCBP1, SHISA6, SHISAL1, SHOC2, SHROOM2, SHROOM4, SIGLEC8, SIN3B, SIPA1L1, SIRT1, SIX4, SKAP2, SKI, SLBP, SLC11A2, SLC12A6, SLC12A7, SLC17A8, SLC18A1, SLC19A2, SLC19A3,
SLC1A2, SLC22A23, SLC24A4, SLC25A15, SLC25A4, SLC26A4, SLC26A7, SLC28A1, SLC35A1, SLC35D4, SLC35E2A, SLC35F2, SLC38A1, SLC38A7, SLC39A6, SLC41A2, SLC5A1, SLC5A12, SLC5A3, SLC5A7, SLC66A1LP, SLC6A15, SLC6A8, SLC7A11, SLC7A14,
SLC7A6, SLC7A6OS, SLC8A1, SLC8A3, SLCO1A2, SLFN13, SLIT3, SLITRK2, SLU7, SMAD4, SMARCA2, SMARCC2, SMC1A, SMC2, SMIM12, SMO, SNAI1, SNRK, SNRNP48, SNRPA, SNTB1, SNX1, SNX16, SNX18, SNX19,
SNX22, SNX8, SOAT1, SOBP, SOCS2, SOCS4, SOS2, SOX11, SOX6, SOX7, SP110, SPAG9, SPART, SPATA6, SPATS2L, SPHK2, SPIRE1, SPN, SPOCK2, SPRTN, SPRY3, SPRY4, SPTLC2, SPTLC3, SPTY2D1,
SRF, SRGAP1, SRGAP2, SRGAP3, SRL, SRPRB, SRSF11, SRSF8, SRXN1, SS18L1, SSBP2, SSH1, SSH2, SSR1, SSR3, SSX2IP, ST20-MTHFS, ST3GAL1, ST6GALNAC3, ST7L, ST8SIA3, STAM2, STARD13, STAT3, STAT5B,
STAU2, STBD1, STC2, STEEP1, STK16, STK17A, STK17B, STMN4, STN1, STRN, STS, STUM, STX11, STX3, STX6, STX7, SUB1, SUCLG2, SUCO, SUFU, SULT1A3, SULT1A4, SULT2A1, SUPT3H, SV2A,
SV2B, SYN2, SYNCRIP, SYNDIG1L, SYNGR1, SYNJ2BP, SYNM, SYNPO2, SYNRG, SYT15, SYT16, SYT2, SYT6, SYTL4, TAB3, TACR1, TACSTD2, TADA2B, TAF1, TAF1L, TAF7L, TANC1, TANC2, TAOK1, TARDBP,
TASOR, TATDN2, TBC1D13, TBC1D14, TBC1D15, TBC1D22B, TBC1D24, TBC1D30, TBC1D8B, TBC1D9B, TBCEL, TBX19, TBX4, TBX5, TBXT, TCAIM, TCF21, TCHHL1, TCIM, TDRD6, TEAD1, TEK, TENT4A, TERF1, TERF2,
TERT, TET2, TFAM, TFCP2L1, TFDP2, TFEC, TFRC, TGFB2, TGOLN2, THAP2, THAP5, THBS2, THSD4, TIGAR, TIGIT, TIMELESS, TIMM23, TIPE3, TIRAP, TLCD2, TLCD4, TLCD5, TLK1, TLL1, TLL2,
TLR4, TLR7, TLX1NB, TM4SF1, TM6SF1, TMC1, TMCO1, TMED2, TMED5, TMED7, TMEFF1, TMEM132B, TMEM135, TMEM140, TMEM170B, TMEM179, TMEM179B, TMEM182, TMEM184A, TMEM229B, TMEM230, TMEM243, TMEM255A, TMEM87B, TMF1,
TMOD2, TMPO, TMTC3, TNFRSF19, TNFSF15, TNFSF4, TNKS, TNNI1, TNPO2, TNRC6A, TNRC6B, TNS1, TOB2, TOR1AIP2, TOX, TOX3, TP53INP1, TP53INP2, TP53RK, TPCN2, TPD52L3, TRABD2A, TRAF6, TRAIP, TRAK2,
TRIAP1, TRIM23, TRIM25, TRIM29, TRIM31, TRIM33, TRIM38, TRIM40, TRIM65, TRIM66, TRMT5, TRMT9B, TRPM7, TRRAP, TSGA10, TSN, TSPAN11, TSPAN14, TSPAN2, TSPAN3, TSPAN5, TSPAN9, TSPOAP1, TSPYL4, TSPYL6,
TSR2, TTC33, TTC39C, TTLL3, TUB, TVP23A, TXLNA, TXNDC15, TXNDC16, UACA, UBA6, UBE2D1, UBE2G1, UBE2H, UBE2Q2, UBE2W, UBN2, UBP1, UBQLN4, UBXN4, UBXN7, UCK2, UFC1, UGGT1, UGT2A3,
ULK2, UNC13A, UQCRB, UQCRQ, USF3, USP1, USP13, USP22, USP32, USP36, USP46, USP51, USP53, USP6, USP7, UST, UTP11, UTP25, VAMP1, VAMP4, VAMP5, VANGL1, VAPA, VAPB, VCPIP1,
VEZT, VGLL3, VHL, VNN2, VPS26A, VPS36, VPS37B, VPS39, VPS41, VPS53, VSIG10, VSTM4, VTI1A, VWA8, WASF2, WASF3, WDCP, WDR26, WDR33, WDR36, WDR44, WDR48, WDR5, WDR81, WDR82,
WDR89, WIPF2, WIPI2, WNT10A, WRN, WWC1, WWC2, WWC3, XIAP, XKRY, XKRYP7, XPNPEP1, XPO4, XPO7, XRCC5, XRN1, XRRA1, XYLB, YAF2, YAP1, YARS2, YEATS2, YES1, YIPF6, YPEL1,
YWHAG, YWHAZ, ZBTB1, ZBTB18, ZBTB24, ZBTB26, ZBTB39, ZBTB40, ZBTB42, ZBTB46, ZBTB8B, ZC3H12C, ZC3H12D, ZC3H8, ZC3HC1, ZCCHC24, ZCCHC7, ZDBF2, ZDHHC20, ZDHHC21, ZDHHC22, ZDHHC3, ZFTA, ZFYVE26, ZHX3,
ZKSCAN1, ZKSCAN5, ZKSCAN8, ZKSCAN8P1, ZMYM1, ZMYM6, ZMYND11, ZNF10, ZNF100, ZNF12, ZNF148, ZNF177, ZNF195, ZNF229, ZNF248, ZNF264, ZNF266, ZNF273, ZNF275, ZNF280B, ZNF302, ZNF304, ZNF318, ZNF319, ZNF326,
ZNF334, ZNF365, ZNF366, ZNF37A, ZNF382, ZNF445, ZNF451, ZNF462, ZNF468, ZNF470, ZNF471, ZNF473, ZNF483, ZNF488, ZNF512, ZNF514, ZNF518B, ZNF527, ZNF528, ZNF532, ZNF552, ZNF555, ZNF559-ZNF177, ZNF578, ZNF581,
ZNF611, ZNF614, ZNF618, ZNF619, ZNF623, ZNF626, ZNF655, ZNF667, ZNF674, ZNF681, ZNF704, ZNF705A, ZNF705D, ZNF706, ZNF71, ZNF710, ZNF714, ZNF716, ZNF737, ZNF765, ZNF783, ZNF8, ZNF800, ZNF81, ZNF84,
ZNF91, ZNHIT6, ZRANB1, ZSCAN25, ZSCAN30, ZXDA, ZZEF1
